Organism: Caenorhabditis elegans
Source: WormBase phenotype annotations

Genes whose perturbation gives this phenotype (93):
- 21ur-13027 (ncRNA): (allele) WBPaper00043908
- acd-2 (DEgenerin Like): (allele) WBPaper00043908
- acr-11 (AcetylCholine Receptor): (allele) WBPaper00043908
- acr-14 (AcetylCholine Receptor): (allele) WBPaper00043908
- acr-2 (Acetylcholine receptor subunit beta-type acr-2): (allele) WBPaper00043908
- acr-21 (AcetylCholine Receptor): (allele) WBPaper00043908
- acr-3 (Acetylcholine receptor subunit beta-type acr-3): (allele) WBPaper00043908
- acr-6 (AcetylCholine Receptor): (allele) WBPaper00043908
- acr-7 (Acetylcholine receptor subunit alpha-type acr-7): (allele) WBPaper00043908
- acr-9 (AcetylCholine Receptor): (allele) WBPaper00043908
- C15C8.6 (Serpentine Receptor, class Z): (allele) WBPaper00043908
- C15C8.8 (uncharacterized protein): (allele) WBPaper00043908
- cat-4 (GTP cyclohydrolase 1): (allele) WBPaper00043908
- daf-5 (Ski protein homolog): (allele) WBPaper00043908
- del-7 (Acid-sensing ion channel 1-like): (allele) WBPaper00043908
- dop-2 (Dopamine receptor 2): (allele) WBPaper00043908
- egl-12: (allele) WBPaper00043908
- egl-13 (HMG box domain-containing protein;Transcription factor egl-13): (allele) WBPaper00043908
- egl-24: (allele) WBPaper00043908
- egl-31: (allele) WBPaper00043908
- egl-32: (allele) WBPaper00043908
- egl-33: (allele) WBPaper00043908
- egl-5 (Homeobox protein egl-5): (allele) WBPaper00043908
- ets-10 (ETS class transcription factor): (allele) WBPaper00043908
- F54E4.4 (ShKT domain-containing protein): (allele) WBPaper00043908
- flp-1 (SQPNFLRF-amide): (allele) WBPaper00043908
- flp-11 (SPLDEEDFAPESPLQ-amide): (allele) WBPaper00043908
- flp-16 (GQTFVRF-amide): (allele) WBPaper00043908
- flp-21 (GLGPRPLRF-amide): (allele) WBPaper00043908
- flp-25 (FMRF-Like Peptide): (allele) WBPaper00043908
- flp-3 (TPLGTMRF-amide): (allele) WBPaper00043908
- flp-7 (TPMQRSSMVRF-amide 2): (allele) WBPaper00043908
- gar-3 (Muscarinic acetylcholine receptor gar-3): (allele) WBPaper00041216
- gpa-1 (Guanine nucleotide-binding protein alpha-1 subunit): (allele) WBPaper00043908
- gpa-11 (Guanine nucleotide-binding protein alpha-11 subunit): (allele) WBPaper00043908
- gpa-12 (Guanine nucleotide-binding protein alpha-12 subunit): (allele) WBPaper00043908
- gpa-13 (Guanine nucleotide-binding protein alpha-13 subunit): (allele) WBPaper00043908
- gpa-14 (Guanine nucleotide-binding protein alpha-14 subunit): (allele) WBPaper00043908
- gpa-3 (Guanine nucleotide-binding protein alpha-3 subunit): (allele) WBPaper00043908
- gpa-4 (Guanine nucleotide-binding protein alpha-4 subunit): (allele) WBPaper00043908
- gpa-5 (Guanine nucleotide-binding protein alpha-5 subunit): (allele) WBPaper00043908
- gpa-6 (Guanine nucleotide-binding protein alpha-6 subunit): (allele) WBPaper00043908
- gpa-8 (Guanine nucleotide-binding protein alpha-8 subunit): (allele) WBPaper00043908
- gpa-9 (Guanine nucleotide-binding protein alpha-9 subunit): (allele) WBPaper00043908
- gpb-2 (Guanine nucleotide-binding protein subunit beta-2): (allele) WBPaper00043908
- hcf-1 (Host cell factor homolog hcf-1): (allele) WBPaper00043908
- ins-16 (INSulin related): (allele) WBPaper00043908
- ins-31 (INSulin related): (allele) WBPaper00043908
- jnk-1 (Stress-activated protein kinase jnk-1): (allele) WBPaper00043908
- K11G12.9 (ncRNA): (allele) WBPaper00043908
- lov-1 (Location of vulva defective 1): (allele) WBPaper00043908
- nhr-95 (Nuclear Hormone Receptor family): (allele) WBPaper00043908
- nlp-12 (Neuropeptide-Like Protein): (allele) WBPaper00062141
- nlp-15 (Neuropeptide-Like Protein): (allele) WBPaper00043908
- nlp-18 (Neuropeptide-Like Protein): (allele) WBPaper00043908
- npr-11 (Putative neuropeptide Y receptor 11): (allele) WBPaper00043908
- npr-13 (G-protein coupled receptors family 1 profile domain-containing protein;G_PROTEIN_RECEP_F1_2 domain-containing protein): (allele) WBPaper00043908
- npr-2 (G-protein coupled receptors family 1 profile domain-containing protein): (allele) WBPaper00043908
- npr-5 (G-protein coupled receptors family 1 profile domain-containing protein): (allele) WBPaper00043908
- ocr-3 (Ion transport domain-containing protein): (allele) WBPaper00043908
- octr-1 (G-protein coupled receptors family 1 profile domain-containing protein): (allele) WBPaper00043908
- odr-3 (Guanine nucleotide-binding protein alpha-17 subunit): (allele) WBPaper00043908
- osm-9 (Ion transport domain-containing protein): (allele) WBPaper00043908
- ser-4 (G-protein coupled receptors family 1 profile domain-containing protein): (allele) WBPaper00043908
- ser-5 (G-protein coupled receptors family 1 profile domain-containing protein): (allele) WBPaper00043908
- ser-7 (G-protein coupled receptors family 1 profile domain-containing protein): (allele) WBPaper00043908
- slo-1 (BK channel;Calcium-activated potassium channel slo-1): (allele) WBPaper00005015
- snf-1 (Sodium: Neurotransmitter symporter Family): (allele) WBPaper00043908
- snf-10 (Transporter): (allele) WBPaper00043908
- snf-2 (Transporter): (allele) WBPaper00043908
- snf-4 (pseudo): (allele) WBPaper00043908
- snf-8 (pseudo): (allele) WBPaper00043908
- snf-9 (Sodium-dependent nutrient amino acid transporter 1): (allele) WBPaper00043908
- sng-1 (Synaptogyrin homolog 1): (allele) WBPaper00043908
- srp-8 (Serpin domain-containing protein): (allele) WBPaper00043908
- T19A6.1 (PQ-loop repeat-containing protein 1): (allele) WBPaper00043908
- T19C4.12 (ncRNA): (allele) WBPaper00043908
- T19C4.17 (ncRNA): (allele) WBPaper00043908
- T19C4.19 (ncRNA): (allele) WBPaper00043908
- T19C4.5 (GLOBIN domain-containing protein): (allele) WBPaper00043908
- T19C4.t1 (tRNA-Leu): (allele) WBPaper00043908
- tbh-1 (Tyramine beta-hydroxylase): (allele) WBPaper00043908
- trp-2 (Transient receptor ion channel domain-containing protein): (allele) WBPaper00043908
- trp-4 (Ion transport domain-containing protein): (allele) WBPaper00043908
- trpa-2 (Ion_trans domain-containing protein): (allele) WBPaper00043908
- trpl-2 (Ion_trans domain-containing protein): (allele) WBPaper00043908
- tyra-3 (G-protein coupled receptors family 1 profile domain-containing protein): (allele) WBPaper00043908
- unc-115 (Actin-binding lim zn-finger protein limatin involved in axon guidance): (allele) WBPaper00043908
- unc-29 (Acetylcholine receptor subunit beta-type unc-29): (allele) WBPaper00043908
- unc-4 (Homeobox protein unc-4): (allele) WBPaper00043908
- W07E11.1 (glutamate synthase (NADH)): (allele) WBPaper00043908
- Y39B6A.87: (allele) WBPaper00043908
- zyg-9 (Zygote defective protein 9): (allele) WBPaper00043908

Phenotype: head bend angle increased
Animals exhibit an increase in the extent of the maximum flex of the most anterior portion of the animal compared to control animals.
Identifier: WBPhenotype:0002286
Parent terms: is a head bend angle variant
